# Non-alcoholic Fatty Liver Disease

Organism: Homo sapiens
Source: Enrichr library DisGeNET
Set type: genes associated with a disease
Resource: https://www.disgenet.org

Genes (333):
ABCA1, ABCB11, ABCB4, ABCC2, ABCD1, ACE, ACLY, ACSL1, ACSL4, ADAM17, ADAMTS13, ADIPOQ, AGT, AGTR1, AHSG, AKT1, ALDH2, ALOX15, ALOX5, ALPP, ANGPT2, AP3B1, APOA5, APOB, APOC3,
APOE, APP, APPL1, APPL2, APRT, AREG, ARID4B, ARSA, ASRGL1, ATG7, ATHS, ATN1, ATP5F1B, ATRNL1, B3GAT1, BAS, CASP1, CAT, CAV1, CCL2, CCL27, CCNC, CD14, CD36, CDK8,
CEBPA, CETP, CHIT1, CHUK, CLCN2, CLOCK, CMKLR1, CNBP, CNR2, COL13A1, COL1A1, CP, CPT1A, CRACR2A, CRP, CRYZ, CSF2, CTF1, CWF19L1, CXCR2, CYP17A1, CYP1A2, CYP2A6, CYP2C19, CYP2C9,
CYP2D6, CYP2E1, CYP2J2, CYP3A4, CYP4F2, CYP4F3, DLAT, DPP4, EEF1A1, EHBP1L1, EHMT1, ELAVL2, ENPP1, ERLIN1, ESRRA, EZH2, F2, FABP1, FABP4, FABP5, FAM3B, FAS, FASN, FAT1, FBL,
FDFT1, FETUB, FFAR4, FGF1, FGF20, FGF21, FGL1, FNDC5, FOS, FOSB, FOSL1, FOSL2, FOXA1, FST, GABPA, GATAD2A, GC, GCG, GCK, GCKR, GCLC, GDE1, GDNF, GH1, GIP,
GLB1, GLP1R, GNMT, GOT2, GPC3, GPC4, GPR119, GPT, GPX1, GSK3B, GSTA1, GSTM1, GSTM2, GSTP1, GSTT1, HAMP, HFE, HIF1A, HMGB1, HMOX1, HNF4A, HNRNPM, HP, HPGDS, HPS1,
HSD11B1, HSPA5, IFNG, IFNL3, IFNL4, IGF1, IGFBP2, IKBKG, IL10, IL17A, IL1A, IL1B, IL20, IL3, IL4, IL6, INPP5D, INSIG1, INSR, IRS1, IRS2, ITCH, ITGAM, ITK, JAK2,
JUN, JUNB, JUND, KLF6, KRT8, LAMA1, LATS2, LBP, LCP1, LDLR, LECT2, LEP, LEPR, LGALS14, LIF, LIPA, LITAF, LOXL2, LPL, LRPPRC, LYPLAL1, MAP3K8, MAPK3, MFAP1, MIR122,
MIR149, MIR150, MIR155, MIR15B, MIR185, MIR192, MIR212, MIR24-1, MIR27B, MIR34A, MIR375, MIR451A, MMP1, MMP13, MOGAT3, MT-ND6, MT1B, MTHFR, MTOR, MTTP, MYD88, NAMPT, NAT10, NCAN, NFE2L2,
NLRP3, NPC1L1, NQO1, NR0B2, NR1H3, NR1H4, NR1I2, NR3C2, NRG4, OR10A4, PARVB, PCSK9, PDGFC, PDIA3, PDLIM3, PEMT, PLCG1, PLPPR4, PNPLA3, PPARA, PPARD, PPARG, PPARGC1A, PPARGC1B, PPIG,
PPP1R3B, PRF1, PRKAA1, PRKAA2, PRKAB1, PRKCE, PRMT1, PRMT3, PSC, PTK2B, PTPN1, RAG2, RARRES2, RBP4, REN, RETN, S100A8, S1PR1, SAMM50, SCARB1, SELP, SEMA6A, SERPINA1, SERPINB2, SERPINE1,
SHH, SIRT1, SLC13A5, SLC22A3, SLC25A13, SLC27A2, SLC27A5, SLC2A1, SLC2A12, SLC2A2, SLC2A8, SLC38A8, SLC40A1, SLPI, SMAD7, SMPD1, SOD2, SPINK1, SPP1, SREBF1, SREBF2, STAT3, STC2, STEAP4, STK11,
TCF7L2, TEK, TERT, TFAM, TGFB1, TGFB1I1, TLR1, TLR2, TLR4, TLR6, TM6SF2, TMED2, TMPRSS6, TNF, TNFRSF1B, TP53, TP63, TRIB1, TRIM24, TRPV1, TXNIP, UCP2, UCP3, UGT1A1, VDR,
VEGFA, VPS51, XBP1, XPO4, XPR1, YAP1, YY1AP1, ZGLP1
